Organism: Homo sapiens
Source: ChEA3 tissue library, pancreas
Content: genes co-expressed with the factor in samples of this tissue

Co-expressed genes (300):
GTF2A1, PIK3CA, OSBPL8, SETD3, AGGF1, STRN, HMGN4, CSNK1G3, USP32, OBI1, RECQL, RC3H2, RAB8B, RPS6KC1, DCAF6, PPP2R5C, CEP120, ZNF45, TTC27, RP2, ABRAXAS2, DCUN1D1, FOXN2, RAP2A, HAUS6,
ATE1, MAK16, CARNMT1, TXNDC16, UHMK1, CRNKL1, SCYL2, TASOR, PTP4A2, NCOA4, CCDC117, MAPK1, ZFP1, MRPS31P4, MTM1, CUL2, STAG1, MOB1A, ASB7, MTPN, MBLAC2, SMARCA5, ANKRD13C, RHOT1, ZMAT2,
CMPK1, OR2C3, GTF2E1, MINDY3, FBXO11, GNA13, TBCEL, CAAP1, KBTBD8, CWC22, POT1, ABI1, THAP12, TTC33, AL022067.1, THRAP3, ASXL2, STXBP3, MIOS, SNX2, RAP1GDS1, PPP4R3B, URI1, ZNF449, CAPZA1,
ATG4C, PPP3R1, XPO7, PLAA, CDC73, CDYL, EPS15, UBE2Q2, KCTD20, CAP1, CUL3, OSBPL11, IPO8, USP12, BLOC1S5, CREB1, MIER1, TRMT1L, CNOT6L, TMLHE, RBM27, RABEP1, METTL4, IPO11, CUL1,
RPL26, GDI2, ZNF180, SHOC2, XRN2, MAT2B, FGFR1OP2, PI4K2B, ZNF184, NUP50, PARG, ZNF148, PIGN, WDR47, BBS7, TRIM37, VAMP7, DDX20, DCAF17, SOCS4, APPL1, OXNAD1, ACTR3, AP000275.65, LTN1,
SP3, OGFRL1, PTPRA, CNOT8, TOP2B, PIKFYVE, BZW1P2, RHBDD1, TRAPPC8, L3MBTL3, DDX50, DCK, FAM114A2, FASTKD5, VTI1B, TRIM23, BCL2, ARK2N, KDM1B, SAXO6, TRUB1, MEX3C, SPAST, COP1, SPOPL,
NSFP1, PRKD3, UGP2, RPL23AP42, RP11-717K11.2, EXOC2, TBC1D23, RALB, RAD17, STX6, SNX18, OPA1, ZNF510, MTREX, NEDD1, ZNF845, AC013264.1, SYNCRIP, UBQLN1, DNAJA2, NOL11, MFAP1, TENT2, API5, ENOX2,
AKAP10, FAM13B, MMGT1, NOL10, RPAP3, PPP2R5A, NUP54, MSN, SMCHD1, RNF11, PPP1R21, RAPGEF6, HERPUD2, SNX6, CAB39, EXOC5, ACAP2, PDS5A, BTBD10, UBA3, PPP2R5E, PUM2, AC084219.2, MSL2, RBM18,
AP4E1, PPM1A, ADO, GSPT1, GIN1, AL109923.1, CUL5, LYSMD3, ERBIN, C21orf91, RNGTT, SEPTIN7, ATF2, FBXO28, PDCL, FCHO2, TAF13, BBS10, INTS2, ZNF792, UBXN7, RPRD1A, DCLRE1A, RNF14, MED1,
WDR44, CCDC43, CNOT6, MTMR12, NAP1L1, ZMYM4, FIG4, AIDA, DYNC1LI1, ACTR2, SET, CTR9, CEP70, LIN54, LRRC8D, BMP2K, BIRC2, WRN, FYTTD1, ALKBH8, WASHC2C, WAPL, HADHA, CSTF2T, RNF20,
TTLL11, DCUN1D4, ZNF146, RP11-673C5.1, EIF3E, ZNF41, ETAA1, ZNF227, HSPA4, PUS7, CDC40, KLHL12, KPNA3, MYL12A, HECA, TRIP12, ZNF143, MAP2K4, WDCP, SGMS1, C3orf38, RPL36A, CDC42SE2, CDK17, BCL2L2-PABPN1,
LARP4, NRDC, RP11-438J1.1, ZBTB6, VRK2, ZBTB14, RIMOC1, RPS27, DIMT1, RNF138, EFL1, AGPS, ZNF75D, STYX, COMMD3-BMI1, RASA2, SPTY2D1, NUP133, TCEA1, RAB6A, SAP30L, ZFX, JADE3, EXOC6, LTA4H

Transcription factor: GABPA (GA binding protein transcription factor subunit alpha)
